Organism: Mus musculus
Source: miEAA, miRWalk GO mature

microRNAs (4):
- mmu-miR-181a-5p
- mmu-miR-7b-5p
- mmu-miR-26a-5p
- mmu-miR-297a-5p

microRNA set: GO0004065 arylsulfatase activity
